Relations of Homo sapiens SATB1-AS1 in curated interaction databases, through Pathway Commons

SATB1-AS1 interacts with MDH2 (BioGRID) [PMID 36527092].